Set: 17823660-TableS1c
Species: Homo sapiens
Database: Enrichr library GeneSigDB
Study: PMID:17823660
Set type: gene signatures transcribed from tables of published papers
Resource: https://pubmed.ncbi.nlm.nih.gov/22110038/

Genes (70):
- CTSK (cathepsin K)
- TOP2A (DNA topoisomerase II alpha)
- LIPA (lipase A, lysosomal acid type)
- MYO1D (myosin ID)
- MLLT11 (MLLT11 transcription factor 7 cofactor)
- CXCL8 (C-X-C motif chemokine ligand 8)
- CTSL (cathepsin L)
- CIAPIN1 (cytokine induced apoptosis inhibitor 1)
- TNFAIP2 (TNF alpha induced protein 2)
- BLVRA (biliverdin reductase A)
- NINL (ninein like)
- TNFAIP3 (TNF alpha induced protein 3)
- TBC1D31 (TBC1 domain family member 31)
- CCL2 (C-C motif chemokine ligand 2)
- DENND2B (DENN domain containing 2B)
- DAPK1 (death associated protein kinase 1)
- ADAMDEC1 (ADAM like decysin 1)
- HLA-DQB1 (major histocompatibility complex, class II, DQ beta 1)
- PLA2G7 (phospholipase A2 group VII)
- JCHAIN (joining chain of multimeric IgA and IgM)
- HFE (homeostatic iron regulator)
- ANP32E (acidic nuclear phosphoprotein 32 family member E)
- PTPRM (protein tyrosine phosphatase receptor type M)
- HLA-DRA (major histocompatibility complex, class II, DR alpha)
- STK4 (serine/threonine kinase 4)
- CCRL2 (C-C motif chemokine receptor like 2)
- CD200 (CD200 molecule)
- PIAS3 (protein inhibitor of activated STAT 3)
- TIMELESS (timeless circadian regulator)
- PSKH1 (protein serine kinase H1)
- TLR2 (toll like receptor 2)
- PLAAT3 (phospholipase A and acyltransferase 3)
- AK1 (adenylate kinase 1)
- KDR (kinase insert domain receptor)
- BTD (biotinidase)
- LGALS3 (galectin 3)
- IFNG (interferon gamma)
- AC116348.1
- RBM25 (RNA binding motif protein 25)
- PDE4B (phosphodiesterase 4B)
- CRYBG1 (crystallin beta-gamma domain containing 1)
- FGL2 (fibrinogen like 2)
- SLC5A3 (solute carrier family 5 member 3)
- VEGFA (vascular endothelial growth factor A)
- UBD (ubiquitin like modifier D)
- IDO1 (indoleamine 2,3-dioxygenase 1)
- COQ8A (coenzyme Q8A)
- CXCL9 (C-X-C motif chemokine ligand 9)
- FKTN (fukutin)
- ADRB2 (adrenoceptor beta 2)
- HCAR2 (hydroxycarboxylic acid receptor 2)
- LYZ (lysozyme)
- FTH1P20 (ferritin heavy chain 1 pseudogene 20)
- IL1B (interleukin 1 beta)
- GPR171 (G protein-coupled receptor 171)
- DTYMK (deoxythymidylate kinase)
- SEC23IP (SEC23 interacting protein)
- GOT1 (glutamic-oxaloacetic transaminase 1)
- PTENP1 (phosphatase and tensin homolog pseudogene 1)
- GPR19 (G protein-coupled receptor 19)
- TRIM22 (tripartite motif containing 22)
- ADAM28 (ADAM metallopeptidase domain 28)
- AC008268.3
- ATM (ATM serine/threonine kinase)
- RANBP3 (RAN binding protein 3)
- SF3B1 (splicing factor 3b subunit 1)
- FHL1 (four and a half LIM domains 1)
- KRT86 (keratin 86)
- CYP1B1 (cytochrome P450 family 1 subfamily B member 1)
- INPP4B (inositol polyphosphate-4-phosphatase type II B)
